# Locally Metastatic Malignant Neoplasm

Organism: Homo sapiens
Source: DisGeNET, all sources
Class: Neoplastic Process

Score below 0.1, mostly text-mined (8):
BRCA1, BRCA2, CALM1, CALM2, CALM3, KRIT1, PART1, CAMKMT

UMLS: C1334411
